Phenotype: fatty acid metabolic process
Species: Danio rerio
Database: ZFIN single-gene phenotypes, by affected structure or process
Description: The chemical reactions and pathways involving fatty acids, aliphatic monocarboxylic acids liberated from naturally occurring fats and oils by hydrolysis.
Identifier: GO:0006631
Synonyms: fatty acid metabolism
Parent terms: is a lipid metabolic process; is a monocarboxylic acid metabolic process
Child terms with annotated genes: very long-chain fatty acid metabolic process (1); long-chain fatty acid metabolic process (2); fatty acid biosynthetic process (2); fatty acid catabolic process (2); fatty acid oxidation (2); unsaturated fatty acid metabolic process (1)
Aspect: biological process

Genes whose perturbation gives this phenotype (3):
- glo1 (glyoxalase 1): (process quality) glo1<zf3029/zf3029> ZDB-PUB-190621-2
- nr3c1 (nuclear receptor subfamily 3, group C, member 1 (glucocorticoid receptor)): (disrupted) AB/TL + MO7-nr3c1 ZDB-PUB-150311-2
- tp53 (tumor protein p53): (increased rate) tp53<zdf1/zdf1> ZDB-PUB-220108-1

Further genes annotated to more specific terms (6):
- elovl6 (ELOVL fatty acid elongase 6)
- cpt1aa (carnitine palmitoyltransferase 1Aa (liver))
- utp4 (UTP4 small subunit processome component)
- cox7a1 (cytochrome c oxidase subunit 7A1)
- abcd1 (ATP binding cassette subfamily D member 1)
- srebf1 (sterol regulatory element binding transcription factor 1)
